Organism: Sus scrofa
Source: Gene Ontology annotations
Aspect: cellular component
Evidence codes: IBA biological aspect of ancestor; IEA electronic annotation

Genes annotated directly (2):
- NAPA (NSF attachment protein alpha): part of, IBA; IEA
- NAPB (NSF attachment protein beta): part of, IBA; IEA

GO term: synaptobrevin 2-SNAP-25-syntaxin-1a complex
A SNARE complex that contains synaptobrevin 2 (VAMP2), SNAP-25, and syntaxin 1a (or orthologs thereof).
Identifier: GO:0070044
Parent terms: is a SNARE complex
